Organism: Homo sapiens
Source: Harmonizome dataset GeneRIF Biological Term Annotations
Set type: biological term
Association: gene-biological term associations from literature-supported statements describing functions of genes
Measurement: association by literature curation

Genes (13):
APOE, COMT, CREBBP, DCDC2, DRD2, DRD4, ETV6, MECP2, MED12, OXTR, RASL10A, SETBP1, UBE3A

Set: skills
